Transcription factor: MAFF (MAF bZIP transcription factor F)
Species: Homo sapiens
Database: ChEA3 tissue library, prostate
Content: genes co-expressed with the factor in samples of this tissue

Co-expressed genes (300):
PLEKHA3, PHACTR1, ZNF791, CADM1, ITFG2, NEK5, CTC-479C5.12, ZNF788P, PRRG3, RP11-24B13.2, SLC25A48, CHST5, KLLN, DPP6, RP11-44D5.1, CENATAC, DNAJC17, RP1-296G17.3, RP11-93O17.2, SPDYE7P, STAG3L2, PURA, NQO2, PPM1N, PDGFA,
DCUN1D3, RP11-113I24.1, AC111200.2, RP11-734E19.1, MGC2752, SUN3, TBCAP3, PHKG1, POLR1G, GPR85, BRICD5, RP11-480O10.2, RP11-315D16.2, SRPK2P1, ARID3A, RP11-43P5.1, RMND5B, NPM1P4, CRLF2, RP5-928E24.4, POLD4, MTND4P30, GBP1P1, RPGRIP1, RP11-737O24.3,
TEKT3, C5orf63, RP11-90O23.1, RP11-354K4.1, KRTAP5-4, FOXH1, SREK1, AIPL1, RUNDC1, FAAP24, RPL23AP38, SIX3, LL0XNC01-131B10.2, HMGN1P14, FAM221B, NCALD, RPL21P122, MESD, DEGS2, RRN3P3, NR1I3, RPL23AP57, DGCR6, RP11-23E10.4, RP11-468E2.4,
RP11-130L8.3, SLC60A2P1, EMILIN3, SHC1P2, DGAT1, GOLGA6L9, RP11-290O12.1, AC008686.1, DDX25, GP1BB, SLC2A11, GABBR2, AL354828.1, BRD7P2, PTGDR2, RPL12P13, GS1-309P15.4, RP11-10G12.2, PTGIR, AC004953.1, ZNF766, MTCO1P25, RP11-820K3.2, TMEM41A, RSPH9,
FUZ, RPL12P12, RP4-785G19.2, CCDC74BP1, SRP72P2, STOML1, TRIML2, RP11-345J4.5, FUT2BP, FGF8, RXFP1, SYT14, PPP1R27, P2RY11, GGCX, QTGAL, RPL12P27, B3GNT4, LMBR1L, RNASEK-C17orf49, BCAS4, CSTL1, ZNF674, TRIM72, JMJD7-PLA2G4B,
LYPD4, ZNF257, DLEC1, C2orf81, SH2D7, HMGN1P37, AC141586.5, CTD-2062F14.2, RPL13AP6, CCL15, B3GAT2, RPL5P9, ST13P15, TRMT10B, HOATZ, YWHAEP1, RP11-434D2.9, CCNB3P1, ODAPH, NSRP1, FAM124A, MYL10, LYPD5, RND1, KCTD19,
SHCBP1L, TMEM239, PSMD10P2, TRMT9B, RP11-36C20.1, HMGB1P1, RAD9A, SLA2, RRP8, DND1, LRRFIP1P1, AC013474.4, RP11-692M12.5, PCDHB1, PRR23C, IKZF3, MMP24, RPL12P42, ST13P2, NAP1L6P, RP11-48B14.1, ZNF414, RP11-356M20.2, CTU1, EIF5AL1,
THOC2, ANKRD19P, PPP1R14D, MTHFD2P1, ZG16, ZNF526, CMB9-22P13.1, ZNF20, ARID4B, BAIAP3, ABHD1, ORAI2, RP11-628J14.1, CPEB3, NUPR1, SNRNP35, CTC-484M2.1, AC129778.2, RPS8P10, KRT42P, RP11-578F21.4, RNASEH2B, AC091492.2, RP11-983G14.3, COG7,
RP11-542C16.2, CEBPZOS, USP42, CTD-2026D20.3, SLC13A1, METRN, ZNF70, FAM133DP, COA8, MAMDC4, ZNF385C, SLC49A3, RP11-583F2.1, OR8B6P, RP3-403A15.5, CRPPA, LRRFIP1, FOXP3, RSU1P2, RPL23AP31, DHRS7B, CNTD1, SMDT1, SPDYE3, HS3ST1,
CTD-2090I13.3, BCL7A, RPL5P24, ARHGAP19-SLIT1, SHOX, GGTA2P, SLC7A9, AC009950.1, AMD1P4, AD000671.6, RP11-804M7.1, TTLL2, HMGN1P38, GOLGA6L5P, GPR155, FMO9P, STX1B, GINS2, PDE6B, PPARA, ZNF273, TRAPPC5, RPL32P3, ERICH1, TMEM145,
TTC36, RPS3AP46, ST13P3, CHIAP2, PSPN, GUSBP5, PRXL2C, LIN52, ZNF785, ZNF90, TIMM50, CABP7, ZNF688, ANKS4B, HS3ST3B1, KCNJ2, MIXL1, PRAM1, CTD-2192J16.22, TTC39C, PHIP, GPATCH1, WDR55, PRMT7, PIPSL,
RPSAP75, KNOP1P4, RP11-15G8.1, ZNF556, PDE4C, DNAAF1, SERPINB10, RP4-701O16.5, RP11-3B12.4, CYP2B6, PTMAP1, CIMIP2A, IFT122, SLC28A2, CACNA1A, RPL5P12, ZNF90P3, CRYBB2P1, YBX1P1, MYH3, KCNJ3, TEN1-CDK3, DNASE2, FAM180B, SRP72P1
